# oxidative RNA demethylation

Organism: Gallus gallus
Source: Gene Ontology annotations
Aspect: biological process
Evidence codes: IBA biological aspect of ancestor; IEA electronic annotation

The removal of the methyl group from one or more nucleotides within an RNA molecule involving oxidation (i.e. electron loss) of one or more atoms.

Genes annotated directly (2):
- ALKBH1 (alkB homolog 1, histone H2A dioxygenase): involved in, IBA; IEA
- JMJD6 (arginine demethylase and lysine hydroxylase): involved in, IEA

Identifier: GO:0035513
Parent terms: is a RNA modification; is a oxidative demethylation
